Gene set: Mitophagy
Species: Homo sapiens
Database: Harmonizome dataset Reactome Pathways 2024
Link: https://reactome.org/PathwayBrowser/#/R-HSA-5205647
Set type: pathway
Association: protein-pathway associations from curated pathways
Measurement: association by literature curation

Genes (39):
ATG12, ATG5, ATG9A, CSNK2A1, CSNK2A2, CSNK2B, FUNDC1, MAP1LC3A, MAP1LC3B, MFN1, MFN2, MTERF3, OPTN, PGAM5, PINK1, PRKN, RPS27A, SQSTM1, SRC, TBK1, TOMM20, TOMM22, TOMM40, TOMM5, TOMM6,
TOMM7, TOMM70, UBA52, UBB, UBC, UBE2D2, UBE2D3, UBE2L3, UBE2N, UBE2V1, ULK1, VDAC1, VDAC2, VDAC3
